Organism: Homo sapiens
Source: ChEA3, GTEx co-expression library
Content: the 300 genes whose expression follows the factor's most closely across GTEx samples

Co-expressed genes (300):
ANKRD40, NIFK-AS1, FBXW4, TP53INP2, PKP4, DYNC1LI2, LPAR1, BCAS1, PAIP2B, PTP4A2, HIPK2, KIF5B, KIF1C, MAP4K4, PAQR6, SLCO1A2, FGF1, ZCCHC24, SHTN1, SAP18, TRIM41, MAP4, OLIG1, PLEKHB1, PSG8-AS1,
COBL, C22orf46P, DAAM2, PTPN11, LINC01630, LINC00320, NKX6-2, MTURN, LINC03122, DOHH, ERMN, TSR2, FOXO4, PAAF1, ROM1, GOLGA7, DBNDD2, NIPA1, CDK2AP1, QDPR, SEPTIN4, ZBTB47, MID1IP1, FEZ1, TRAK2,
MOBP, CTNNA3, OLIG2, WNK1, LHPP, C1orf122, CLDND1, NTM-AS1, ZEB2, SOX8, KLHL5, ASB1, CLIP2, MVB12B, SIRT2, MTSS2, GDF1, SEPTIN8, TMEM235, GDF11, ZNF664, METRN, ERBIN, HMX1, CNP,
PIP4K2A, POGK, GCSH, KIF6, SLC48A1, TSC22D4, GMFB, PHACTR3, ZNF853, RFTN2, BCL2L2, NACC2, GPR62, DENND5A, NKAIN2, ZCRB1, SPOCK3, CHADL, OPALIN, PCDH9, ENOPH1, FAHD2CP, LINC01608, LLGL1, PRR18,
ASPHD1, SLAIN1, BDNF-AS, ZSWIM9, SEPTIN7, ITPK1, MBP, QKI, LACC1, MOG, ASPA, TULP4, LINC00486, POLR2F, TMEM278, KLHL32, CNDP1, ANLN, SYNJ2, MRPS14, C18orf32, KIAA0930, SRP14-DT, FAM219A, MEGF10,
PRRG1, PEA15, PACS2, HDDC2, PMP2, TMEM144, SLC44A1, RAB11FIP4, SLC12A2-DT, GAB2, FAM124A, LINC01792, COPS9, CPB2-AS1, NENF, PPP2CB, MAG, FAM181B, NKX2-2, CARNS1, KCNJ10, LINC01877, MTMR10, POU3F3, SELENOW,
TBCB, RABEP1, IGIP, CNTNAP4, ACBD5, LOH12CR2, TMEFF1, GJC2, GAREM2, ITPKB, CNTN2, TMEM151A, LINC00609, TTL, PAQR8, RNF220, AMER2, LHFPL3, GAL3ST1, CDH20, C12orf76, NPAS3, PSRC1, CDK19, VAPB,
BCAN, FMNL2, DOCK1, FGFR2, SNORC, EPN2, LINC01285, S100B, TTYH2, SNHG6, PHLPP1, PAQR4, OSBPL1A, GPR37, AGAP1, HDAC11, ADARB2, PRTFDC1, HAPLN2, GPM6B, C1QL1, POU3F2, LINC00639, RAC1, TBC1D12,
ENHO, B4GALT2, C10orf90, TAF13, POLR3H, AIF1L, ARHGAP22, GPRC5B, APLP1, PDE6B, LINC01102, LINC01445, PEX5L, PANTR1, BAALC, FGFBP3, PLP1, SLC5A11, LINC01546, VTI1B, CADM4, NUDCD2, NSRP1, NUDT3, FGD5-AS1,
TMEM229A, GNA12, SMIM29, DIPK1C, LMCD1-AS1, HINT3, SAMD1, ATG4C, PLPPR1, CSAG1, CMTM5, CERCAM, SEC14L5, DTNA, HDAC2-AS2, LINC01299, STMN4, OBI1-AS1, TMTC4, FGF14-AS2, NDUFAF8, MT3, SH3GL3, PLAAT3, FBXW11,
WDFY3-AS2, DBX2, R3HCC1, RAB40B, RNF141, COA5, DFFA, ZNF271P, IL17D, SCD5, NKAIN4, TNR, OMG, PACC1, MYH15, SEC62, LINC00237, VCF2, LUZP2, ADORA1, MED29, CCP110, UGT8, ZFHX4-AS1, CRIPT,
LIX1, TMA7, ZNF326, MMD2, PFDN2, COLGALT2, ARHGEF26-AS1, DCTN6, FRMD5, MIR9-1HG, LARP6, NACAD, FN3KRP, EMC2, TTYH1, BCYRN1, FAM13C, NDRG2, FIS1, B3GAT1, RASSF2, GPR37L1, UBE2L3, PTPRZ1, KAT2B

Transcription factor: CENPB (centromere protein B)
